Gene set: TG(22:2(13Z,16Z)/20:5(5Z,8Z,11Z,14Z,17Z)/22:2(13Z,16Z))
Species: Homo sapiens
Database: Harmonizome dataset HMDB Metabolites of Enzymes
Link: http://www.hmdb.ca/metabolites/HMDB54601
Set type: metabolite
Association: protein-metabolite associations by manual literature curation
Measurement: association by literature curation

Genes (34):
APOA1 APOA4 APOA5 APOB APOC3 APOE CD36 CEL CES1 CETP CPT1A CPT1B CPT2 DGAT1 DGAT2 LIPA LIPC LIPE LIPF LIPG LPL MGLL MOGAT1 MOGAT2 MOGAT3
MTTP P4HB PLB1 PNLIP PNLIPRP1 PNLIPRP2 PNPLA3 PNPLA4 SLC27A1
